GO term: double-stranded RNA adenosine deaminase activity
Species: Xenopus laevis
Database: Gene Ontology annotations
Description: Catalysis of the reaction: adenosine + H2O = inosine + NH4+, in a double-stranded RNA molecule.
Identifier: GO:0003726
Parent terms: is a deaminase activity
Aspect: molecular function
Evidence codes: IEA electronic annotation

Genes annotated directly (1):
- adar.S (adenosine deaminase, RNA-specific S homeolog): enables, IEA
